# MSC (musculin)

Organism: Homo sapiens
Source: ChEA3 tissue library, liver
Content: genes co-expressed with the factor in samples of this tissue

Co-expressed genes (300):
SOX5P1, NUMBL, GPC1, EXTL1, SOHLH2, RRS1, CEND1, RP11-21C4.4, HTR2C, G6PD, SPANXB1, LUZP4, SF3B4, RPS20P20, DRAP1, CT45A9, LMNA, RP11-58O3.1, RP11-30H9.1, SPANXA1, SPANXA2, CYB561A3, HDAC5, TRPA1, ADAMTS7P1,
MARCHF4, CAPNS1, FADS3, VASN, ABCD2, MAFG, PCDHB3, PNPLA2, GPATCH4, EHD2, MEF2D, DUX4L50, TBX2, ABCC1, FMN2, NAA11, PCDHGC3, TNFRSF11B, RRAD, HECW1, RP11-560A7.1, CAVIN3, PALLD, BCRP9, C11orf68,
G6PC3, RTN1, TPM2, TWF2, PCDHB6, EZHIP, FOXL1, TMEM115, RP11-810K23.10, CTD-2134P3.2, GREM1, CCDC85B, FOXF1, SPANXC, AC103563.3, KANK2, TWIST2, ASB9P1, SNPH, AL589743.1, TLR9, MTCL3, SQSTM1, RTL8C, PCDHB17P,
NALF1, AK5, PEA15, PCDHB8, PCDHGA3, SCPEP1, PIP5K1C, FOXD1, RNH1, RAB13, CD151, SZRD1, SPATC1, MDGA1, AC103563.2, SLC47A2, RP11-570J4.2, CTD-2228K2.1, TIMP2, CORO2B, MVP, TACR1, AMPH, HSPB8, CD44,
LGALS1, SLITRK1, TSPAN4, ANO4, RP11-443P15.2, CYB5R3, SFRP1, EVA1B, CAMK1G, MAP1A, CYP4B1, NDST4, GPR137, IFITM10, CSMD1, TRHDE, SLC39A13, PSMD4, MYL9, MGAT2P1, SMARCD3, GGT5, APCDD1L, SLC41A1, HSPB1,
RP11-64B16.2, BRINP3, LCE2A, CYP4F32P, VENTXP3, PIANP, SNAP91, BOLA2B, ZYX, ZDHHC20P4, SART1, UBTD1, PCDHA6, DUX4L9, PLCL1, NF1P4, MTCL1P1, CRTC2, NDUFB9, SAGE1, PDAP1, GJA3, PLBD2, CHRM2, RP11-404P21.8,
NCDN, RP11-106M3.5, CH17-53B9.2, PLPPR4, EDN2, THY1, SRM, TRIM62, ITGA7, UCHL1, DKK3, PCDHGA4, MTCO1P47, RP11-350J20.9, GNAI2, LPAR1, UQCRB, FMN1, NXF2B, GLIS1, PCDHB10, PPM1AP1, BDH2P1, TMEM35A, SCAMP3,
ACTG2, DMWD, SRXN1, PCDHB11, HIC1, TOB2, PRR25, CLIP3, AGAP3, RFTN1, VENTXP5, TAGLN3, TGFB1, DDX43P3, SLC6A15, TRMT61A, POLR2L, OR7E39P, CHN1, OR2AT1P, CNTNAP1, DIRAS1, UQCRFS1P2, TBX5, PPL,
DCAF4L2, TSPY11P, ZBTB47, RPL7AP28, TMEM158, SCARA3, RP11-32D4.1, GLI2, RP11-656G20.1, SMIM43, IL11, ACTR3P2, LHX8, PCDHB18P, DCTN1, RGMB, TSHZ3, MYLK, MTX1, SGCZ, CTHRC1, MYLKP1, MED15P8, CHST1, PBXIP1,
SMAD3, GBA1, ROS1, TAF6, EID3, ARL2, C1orf216, GGT7, PCDHB7, CHLSN, ABLIM2, CCDC9B, TRIML1, DNAI3, RP11-407P15.2, GAGE12F, GAGE12G, VEGFC, PTPA, CSDC2, RPL41P2, PNMA1, PLOD3, HS3ST3A1, CBX6,
SYT11, PFDN6, ATP1A2, LRP10, SPANXN1, NPPC, IL4I1, TSC22D4, ITGB1, PFDN2, PRDM8, SELENOM, POPDC3, PSMB4, GLIS2, EMILIN1, NIPAL3, ARHGDIA, CNIH2, LZTS1, CNTN5, KCNE5, ZNF804A, MRM1, HMGA1P1,
KLC2, TMTC1, RPL7AP15, SYDE1, MAP7D1, PDE5A, GS1-184P14.2, UCK2, GNA12, ADAM19, VOPP1, WLS, MRGPRF, DUX4L35, ZNF469, AP2M1, MAP4, GDI1, HMGN2P6, GPR176, PRAF2, NRG2, NTM, TAGLN, LOXL1
